# HuP-T3

Organism: Homo sapiens
Source: Enrichr library DepMap WG CRISPR Screens Broad CellLines 2019
Set type: genes whose CRISPR knockout reduces the fitness of a cancer cell line
Resource: https://depmap.org/

Genes (528):
AAAS, ABCG1, ABT1, ACAD9, ACD, ACOX1, ACSL3, ACTR3, ADAR, ADSS2, AFDN, AHCYL1, ALG12, ALG3, ALG6, ALG8, ALG9, AMFR, ANKRD17, ARF1, ARHGEF7, ARID2, ARMC6, ARMH3, ARPC2,
ASCC3, ASF1B, ASH2L, ATE1, ATG9A, ATP2B1, ATP5F1A, ATP5MG, ATP5PB, ATP5PD, ATP5PF, ATP5PO, ATXN10, ATXN7L3, BCCIP, BET1, BIRC6, BRAT1, BRD2, BRIP1, BSCL2, C19orf25, C8orf33, CAMLG, CAND1,
CARM1, CARS2, CBLN1, CCDC12, CCDC137, CCDC6, CCNC, CD2BP2, CD5, CDC50A, CDH1, CEPT1, CERCAM, CERT1, CHKA, CHLSN, CHP1, CHTOP, CIP2A, CIT, CLCC1, CNOT10, COA3, COA5, COA6,
COG6, COG7, COQ3, COQ5, COQ6, COQ7, COX10, COX11, COX14, COX19, COX4I1, COX6A1, CRAMP1, CRB3, CREBBP, CRIPT, CRK, CS, CSDE1, CSH2, CSHL1, CST6, CTC1, CTNNA1, CTNND1,
CTSF, CWC25, CWF19L1, CYB5B, CYB5R4, DARS2, DCPS, DDN, DDRGK1, DDX19B, DDX28, DERL2, DGCR8, DHRS1, DHX29, DHX30, DHX35, DLD, DLG5, DOLPP1, DPF2, DPM1, DPM3, DPPA2, DPY30,
DROSHA, DTD2, EAF1, EED, EFR3A, EGFR, EIF3J, EIF4E2, EMC2, EMC6, ERCC4, ESRRA, EXOC2, F11R, FAAP100, FAAP20, FAAP24, FANCA, FANCC, FANCD2, FANCE, FANCF, FANCG, FANCI, FANCL,
FANCM, FASTKD4, FBN3, FBXO11, FBXW11, FDX1, FECH, FITM2, FOSL1, FOXL2, FOXRED1, FUS, GABPB1, GADD45GIP1, GANAB, GATC, GCSH, GFM2, GFPT1, GH2, GIGYF2, GIT2, GNG3, GNPNAT1, GOLGA6B,
GPATCH1, GPHRA, GPR137, GPR61, GRK2, GTF2H2, GTF3C3, GTPBP10, GTPBP8, H1-4, H2AC14, H2AC18, H2BC10, H2BC15, H2BC18, H2BC21, H2BC3, H4C12, HAX1, HIGD2A, HJV, HMBS, HNRNPA2B1, HSD17B4, HSP90AB1,
IBA57, IDH3A, ILK, IMPDH1, INTS12, IPO5, IPPK, JUNB, KCNA10, KCNK4, KCTD10, KDSR, KHSRP, KMT2B, KMT2D, KMT5A, LCMT1, LEMD2, LENG1, LEO1, LIAS, LIG1, LIG3, LIMS1, LIPT1,
LRRC10B, LTBP3, LUC7L2, MAEA, MALSU1, MAP2K7, MAPK14, MAPKAP1, MARCHF5, MARK2, MBD3L2, MCAT, MCM10, MCRS1, MDC1, MDH2, ME2, MEAF6, MED15, MED23, MED24, MED25, MED31, MEMO1, MEN1,
MGAT1, MOGS, MON2, MPDU1, MRM2, MRM3, MRPL1, MRPL22, MRPL23, MRPL24, MRPL30, MRPL37, MRPL44, MRPL46, MRPL47, MRPL48, MRPL51, MRPL58, MRPS18C, MRPS2, MRPS28, MRPS30, MS4A8, MSL1, MTERF3,
MTERF4, MTG1, MTRF1L, MTRFR, MUS81, NAA40, NAGLU, NARS2, NDUFA10, NDUFA3, NDUFA5, NDUFA9, NDUFAF1, NDUFAF4, NDUFAF5, NDUFAF6, NDUFAF7, NDUFB2, NDUFB3, NDUFB5, NDUFB7, NDUFB9, NDUFC1, NDUFC2, NDUFS1,
NDUFS3, NDUFS7, NDUFS8, NDUFV1, NDUFV2, NFU1, NFYA, NGRN, NIPBL, NISCH, NOA1, NPM3, NR1H2, NSFL1C, NSMCE4A, NSRP1, NSUN4, NUBPL, NUP37, NUP58, NXT1, OGDH, OGFOD1, OGFR, OPA1,
OR4N2, OST4, OVCA2, OXA1L, OXLD1, OXSM, PABIR1, PAGR1, PALB2, PARD6B, PAXIP1, PCNX3, PDCL, PDCL3, PDE12, PDS5A, PDSS1, PDSS2, PEX1, PEX10, PEX11B, PEX14, PEX19, PEX2, PEX26,
PEX3, PEX5, PEX6, PFDN4, PGM3, PI4KB, PIGS, PLEC, PMM2, PNISR, POC1A, POLG, POLR1G, POTEH, PPCDC, PPME1, PPP2R2A, PPP4R3A, PPP6R3, PRP4K, PRUNE1, PSMD9, PSME2, PTAR1, PTCD1,
PTDSS1, PTPN1, PTTG1, PXN, PYURF, RAB18, RAD1, RAD51B, RANBP1, RANBP10, RB1CC1, RBM15, RBM18, RBM23, RBM27, RBM33, RBM5, RBX1, RELA, REXO2, RFK, RFWD3, RHPN1, RIC8A, RITA1,
RMI2, RMND1, RMND5A, RNF41, RPL13A, RPUSD3, RPUSD4, RRAGA, RTN4IP1, RXRA, SCAF4, SCGB1D1, SCGB2A1, SCO1, SCO2, SDHAF1, SENP1, SENP2, SETD1B, SFR1, SLBP, SLC25A19, SLC2A1, SLC30A9, SLC35G6,
SLC3A2, SLC4A5, SMARCA4, SMCHD1, SMG8, SNRPA, SNRPB2, SPRING1, SPTLC2, SPTSSA, SRD5A3, SREBF1, SRRD, STAMBP, STK11, STN1, STRA13, STT3A, STUB1, SUDS3, SUPT20H, SYNPO2L, SYVN1, TADA1, TADA2B,
TAF12, TAF3, TAF6L, TBL1XR1, TBP, TDP2, TEAD1, TEFM, TEKT2, TEPSIN, TFB1M, TGFBR1, TIMMDC1, TIPARP, TIPRL, TLK2, TM7SF2, TMED10, TMEM242, TMEM41A, TMEM41B, TMEM82, TNS3, TOMM70, TOP1MT,
TOX4, TPBGL, TPM4, TRAF2, TRIT1, TRMT10C, TRMT6, TRMT61A, TRMU, TRUB2, TSC1, TSC2, TSC22D2, TUSC2, TXN2, UBE2G2, UBE2K, UBIAD1, UGP2, UQCC1, UQCC2, UQCR10, USE1, USP19, UXS1,
VPS16, VPS36, VPS37C, VPS54, VPS72, WAPL, WARS2, WASHC3, WASHC5, WDR83, WDR83OS, WRAP53, WWTR1, XPOT, XPR1, XRCC1, YJEFN3, YME1L1, YTHDF2, YWHAZ, ZBTB7A, ZC3H11A, ZFR, ZNF133, ZNF335,
ZNF511, ZNF593, ZNRD2
